# regulation of organelle assembly

Organism: Sus scrofa
Source: Gene Ontology annotations
Aspect: biological process
Evidence codes: IBA biological aspect of ancestor; IEA electronic annotation

Any process that modulates the frequency, rate or extent of organelle assembly.

Genes annotated directly (4):
- EZR (ezrin): involved in, IBA; IEA
- MSN (moesin): involved in, IBA
- NF2 (NF2, moesin-ezrin-radixin like (MERLIN) tumor suppressor): involved in, IBA
- RDX (radixin): involved in, IBA

Further genes annotated to more specific terms (163):
A0A4X1SMP0, A0A5G2R996, ALMS1, ARF4, ARHGAP35, ARHGEF9, ATG2A, ATG3, ATG5, ATM, C14H10orf90, CAPRIN1, CASKIN1, CAV3, CCDC15, CCDC88A, CCP110, CCSAP, CDK10, CDK5RAP2, CDKL5, CEP120, CEP135, CEP295, CEP76,
CEP97, CHEK2, CHMP1A, CHMP2A, CHMP2B, CHMP4A, CHMP5, CHMP6, CNOT1, CNOT6, CNTROB, CPAP, CROCC, CUL3, DCDC2, DRG1, DYNC1H1, DYNC2LI1, DYNLT2B, ELAPOR1, FEZ1, FEZ2, FUZ, GDI2, GPSM2,
GRID2, HAP1, HSPA1A, HSPA1B, IFT20, IFT88, IGF2BP1, IL1RAP, IQSEC2, KAT2A, KAT2B, KATNIP, KCTD10, KIF24, LIMA1, LIMK2, LOC102165761, LOC110258247, LRFN4, LRRC4B, LRRK2, LRSAM1, LUZP1, MAPK15, MARCHF7,
MARK4, MCIDAS, MNS1, MPHOSPH9, MTM1, MTMR3, MTOR, NBDY, NLGN1, NPM1, NUMA1, NUP62, NUPR1, ODAD3, ODF2, ODF2L, PAN2, PAN3, PHF23, PIKFYVE, PINK1, PIP4K2A, PIP4K2B, PIP4K2C, PLK1,
POC1B, PPP1R35, PRICKLE1, PRKAA1, PRKAA2, PTK2B, RAB11A, RAB11FIP3, RAB3GAP1, RAB3GAP2, RABEP2, RABL3, RALB, RBM14, RBX1, RCC1, RNF4, RNF5, RPGR, SASS6, SAXO1, SAXO6, SDC1, SDC4, SDCCAG8,
SENP6, SEPTIN7, SEPTIN9, SH3GLB1, SMAD4, SMCR8, SNX18, SNX30, SNX4, SNX7, SPAG5, SPICE1, SPTBN2, STAM, STIL, STX18, STYXL1, SYNE2, TAPT1, TBC1D12, TBC1D30, TBC1D7, TESK1, TMEM216, TMEM39A,
TPR, TRAPPC12, TRIM32, UBQLN2, USP10, USP33, VPS4B, WDR44, WDR45, WIPI1, WRAP73, YAP1, ZMYND10

Identifier: GO:1902115
Parent terms: is a regulation of organelle organization; is a regulation of cellular component biogenesis
Regulates: regulates organelle assembly
Child terms with annotated genes: regulation of cytoplasmic mRNA processing body assembly (5); regulation of centriole replication (20); regulation of cytoplasmic stress granule assembly (6); regulation of spindle assembly (24); regulation of kinetochore assembly (3); regulation of postsynaptic specialization assembly (11); regulation of cilium assembly (59); negative regulation of organelle assembly (37); positive regulation of organelle assembly (65); regulation of extracellular exosome assembly (3); regulation of cardiac myofibril assembly (1); regulation of autophagosome assembly (38)
